# Charcot-Marie-Tooth disease type 2A1

Organism: Xenopus tropicalis
Source: Alliance of Genome Resources disease annotations
Evidence codes: IEA electronic annotation

A Charcot-Marie-Tooth disease type 2 that has material basis in heterozygous mutation in the KIF1B gene on chromosome 1p36.

Associated genes (1):
- kif1b (kinesin family member 1B): implicated via orthology, IEA based on KIF1B (Hsa), Kif1b (Mmu)

Identifier: DOID:0110154
Synonyms: Charcot-Marie-Tooth disease, axonal, autosomal dominant, type 2A1; Charcot-Marie-Tooth disease, axonal, type 2A1; Charcot-Marie-Tooth disease, neuronal, type 2A1; Charcot-Marie-Tooth neuropathy type 2A1; CMT2A1; hereditary motor and sensory neuropathy IIA1
Parent terms: is a autosomal dominant disease; is a Charcot-Marie-Tooth Disease, Type 2A
